Organism: Schizosaccharomyces pombe
Source: Gene Ontology annotations
Aspect: molecular function
Evidence codes: IBA biological aspect of ancestor; IDA direct assay

Genes annotated directly (2):
- end4 (clathrin adaptor End4): enables, IBA
- pom1 (DYRK family cell polarity protein kinase Pom1): enables, IDA PMID:21703453

Further genes annotated to more specific terms (41):
- atg2402 (autophagy associated protein)
- duc1 (protein duc1)
- SPOM_SPBC887.12 (P-type ATPase)
- rgf1 (RhoGEF family guanine nucleotide exchange factor Rgf1)
- snx41 (sorting nexin Snx41)
- opy1 (protein opy1)
- ste7 (meiosis specific arrestin family membrane adaptor Ste7)
- spn5 (meiotic septin Spn5)
- mid2 (septin ring organizing protein)
- atg24 (autophagy associated protein Atg24)
- ksg1 (serine/threonine protein kinase Ksg1)
- atg1802 (phosphatidylinositol-3,5-bisphosphate binding protein Atg1802)
- vps17 (retromer complex subunit Vps17)
- sst4 (ESCRT 0 complex subunit sst4)
- atg20 (sorting nexin Atg20)
- mid1 (anillin-related medial ring protein Mid1)
- atg2 (autophagy-associated protein Atg2)
- rng10 (protein Rng10)
- pib1
- spo7 (ArfGEF Spo7)
- mvp1 (sorting nexin Mvp1)
- vps36 (ESCRT-II subunit protein VPS36)
- pep7 (FYVE tethering component Pep7)
- atg1803 (WD repeat-containing protein Atg1803)
- bzz1 (diacylglycerol-binding protein Bzz1)
- exo70 (exocyst complex subunit Exo70)
- fab1 (1-phosphatidylinositol-3-phosphate 5-kinase Fab1)
- ent1 (epsin)
- syt22 (guanyl-nucleotide exchange factor)
- sin1 (MAP kinase-interacting protein Sin1)
- snx3 (sorting nexin Snx3)
- shd1 (Sla1 family protein Shd1)
- sec3 (exocyst complex subunit Sec3)
- atg1801 (WD repeat-containing protein Atg1801)
- imp2 (F-BAR domain protein Imp2)
- pld1 (phospholipase D Pld1)
- num1 (dynein-anchoring factor Num1)
- spn2 (septin spn2)
- ync13 (Munc family exocytic/endocytic regulator Ync13)
- gpp74 (VPS74p family protein)
- yap18 (ENTH/VHS domain protein)

GO term: phosphatidylinositol phosphate binding
Binding to phosphatidylinositol phosphate.
Identifier: GO:1901981
Parent terms: is a phospholipid binding
Child terms with annotated genes: phosphatidylinositol-4,5-bisphosphate binding (15); phosphatidylinositol-3,4,5-trisphosphate binding (3); phosphatidylinositol-3-phosphate binding (18); phosphatidylinositol-4-phosphate binding (7); phosphatidylinositol-3,5-bisphosphate binding (3)
